Gene list: SR cell
Species: Homo sapiens
Database: Enrichr library Tissue Protein Expression from ProteomicsDB
Set type: proteins with high abundance in a cell line or tissue by mass spectrometry
Resource: https://www.proteomicsdb.org/

Genes (301):
ABHD1, ACAP1, ACSM1, ADAMTS20, ADGRG4, ADGRL1, AGPAT4, ALG14, ALK, ALMS1, ANKRD45, ANKRD46, ARC, ARHGAP10, ARNT, ASB6, ATG101, BCL3, BEST1, BHLHE40, BICC1, BMP2, BPTF, BUD13, C11orf96,
C5orf34, C5orf63, CA14, CACNA1I, CAMK4, CCDC136, CCDC171, CCDC81, CCNA2, CD72, CEND1, CEP70, CFAP74, CHEK1, CILP2, CLEC7A, CNOT6, CNTN6, COL21A1, COQ10A, CPNE8, CPXM1, CRTC2, CST2, CST7,
CTAG1A, CTDNEP1, CTSK, CXCR3, DCT, DDX19A, DDX4, DGCR8, DISP3, DLGAP1, DLL3, DNAJC15, DNALI1, DTL, DUSP18, DZIP1L, EGLN3, ELK4, EMID1, EML5, EVC, EYA3, F8, FAM186A, FBXL7,
FBXO25, FBXO39, FBXO43, FBXO44, FCRLA, FRMPD1, FSD1L, FSTL4, GLB1L, GLCE, GLMP, GPR143, GRAMD2B, GRAMD4, GTF2IRD1, GZMB, H1-6, HCK, HES3, HES4, HIVEP2, HLA-DRB5, HSFY1, HTRA4, IKZF1,
IL1R1, IL1R2, IL2RB, IRF4, IRF5, IRF7, ITGAE, JAK3, KCNB1, KDM4B, KDM4C, KDM5B, KEAP1, KIAA1549, KIF26A, KIF2B, KIF2C, KLF15, KLF6, KLHDC2, KLHL11, KLHL2, LATS1, LIMD2, LMLN,
LY96, MAD2L1BP, MAP3K12, MAP4K1, MAPK6, MARCHF11, MB21D2, MBTPS1, MCTP2, MEA1, MED8, MEF2D, MIA, MINDY4B, MLANA, MMP20, MNT, MREG, MSH4, MSLN, MTF2, MYCN, NAALADL1, NAF1, NAGPA,
NANOS1, NBL1, NDFIP1, NEDD1, NEK11, NKPD1, NLRP1, NR1I2, NR1I3, NXPH4, ODAD2, OLFM1, OSTM1, OTUD5, PABPC4L, PACC1, PAN3, PEX13, PFKFB3, PHETA2, PIAS3, PIGW, PIK3R3, PIK3R6, PITPNM1,
PKD1L2, PKD2L1, PLA2G4E, PLEKHH2, PLXNB3, PMEL, PMF1, PNPLA4, PNRC1, POLE, POLQ, POU2F1, PPARG, PPP4R4, PRADC1, PRDM16, PRELID1, PRF1, PTCHD1, PTF1A, PTPN21, R3HCC1, RAB39A, RAPGEF4, RBP3,
RELN, RET, RGS14, RIPK4, RLBP1, RMI2, RNF223, RNF32, RNGTT, RPS6KB2, RSAD1, RWDD3, SAMD11, SATB2, SAXO1, SCN2B, SDHAF1, SDHAF3, SDR42E2, SELPLG, SEMA3G, SETD1B, SGK2, SH2D2A, SH2D6,
SLC19A1, SLC19A2, SLC1A6, SLC25A17, SLC25A26, SLC25A27, SLC25A29, SLC25A30, SLC25A33, SLC2A3, SLC33A2, SLC39A1, SLC45A2, SLC5A3, SLC9A2, SLFN11, SLIT2, SNRPB, SOX10, SPTLC3, SREBF2, SRPK2, ST3GAL6, STK36, SUZ12,
SYDE2, SYT7, SYTL3, TCAF2, TCERG1L, TCP10L2, TDP1, TEX261, THAP12, TIFA, TIGD2, TLK2, TMEM17, TMEM59, TMPRSS11D, TMTC4, TNFRSF8, TOMM40L, TRUB2, TTC17, TTL, TXNDC15, TYR, TYRP1, UBE2J2,
UHRF2, UPRT, USF2, USH1G, USP41P, UST, WDR17, WDR24, WDR83OS, YIPF2, ZBED3, ZBTB41, ZFAND6, ZKSCAN1, ZNF184, ZNF302, ZNF311, ZNF37A, ZNF407, ZNF43, ZNF567, ZNF675, ZNF71, ZNF74, ZNF76,
ZNF770
